# Potassium channel subunits (KCN)

Organism: Drosophila melanogaster
Source: FlyBase gene groups

Voltage-gated potassium channel subunits (KV) (13):
- Shab (Shaker cognate b)
- Shawl (Shaw-like)
- sei (seizure)
- slo (slowpoke)
- Ih (I[[h]] channel)
- SLO2 (slowpoke 2)
- Elk (Eag-like K[+] channel)
- Shaw (Shaker cognate w)
- Shal (Shaker cognate l)
- Hk (Hyperkinetic)
- eag (ether a go-go)
- KCNQ (KCNQ potassium channel)
- Sh (Shaker)

Inwardly rectifying potassium channel subunits (IRK) (3):
Irk1, Irk2, Irk3

Two-pore domain k[+] channel subunits (K2P) (11):
CG10864, CG1688, CG34396, CG42340, CG42594, CG43155, galene, Ork1, sand, Task6, Task7

Trimeric intracellular cation channel subunits (TRIC) (2):
CG33061 CG4239

Identifier: FBgg0000512
Parent terms: subgroup of Ion channels by conductance (ICC)
Child terms with annotated genes: Voltage-gated potassium channel subunits (KV) (13); Inwardly rectifying potassium channel subunits (IRK) (3); Two-pore domain k[+] channel subunits (K2P) (11); Trimeric intracellular cation channel subunits (TRIC) (2)
